Organism: Homo sapiens
Source: ChEA3 tissue library, hematopoietic
Content: genes co-expressed with the factor in samples of this tissue

Co-expressed genes (300):
BICRA, LIPH, PLGLA, LRP2, RP5-1193P9.4, INTU, KRTAP22-2, FABP2, RP11-210L7.1, OR2T6, RP11-586K12.5, RP11-19N8.6, RP11-1081K18.1, GRAMD4P6, RP11-56L13.4, OR2G3, MAGEB4, RP11-457I16.4, EXD1, CTRB1, CTD-2542C24.2, SYT5, RP11-513D4.3, SLFN12L, SPTBN4,
ZNF568, TNFRSF19, MRLN, THRSP, RP11-51L5.1, MROH4P, AMN1, ZNF554, MPP4, IGLJCOR18, TTC7B, RP11-537E18.1, PDE6A, C8orf34, GRAMD4P4, IGHVII-30-43, TGM6, COL9A1, TMEM212, FAXC, ZNF571, FGGY, DOCK11, PTPN3, MIPOL1,
ETFBKMT, CCDC90B, CHST12, LILRA5, NME7, MSANTD1, MALL, GRAMD4P8, GLTP, IGFBP1, TTI2, EFCAB3, ARFRP1, GALNTL5, DLEC1, RBPMSLP, SLC4A8, COQ7, ELMOD3, GRAMD4P7, FRK, TMEM45B, OAZ3, RP11-429O2.1, CCDC170,
ADAMTS16, ADAMTSL3, SYTL2, ZNF713, CFAP251, DCBLD1, NOPCHAP1, RP11-536C10.3, ALPP, CDHR4, NEBL, ERBB2, LRRC10, AMMECR1LP1, RP11-177B4.1, CFAP221, GPR157, MAB21L4, FGF13, GTPBP10, TRIM60, HNRNPA1P40, RP11-768G3.1, ZNF429, CA5A,
FBLIM1, FAM228B, DCP1A, CHST9, C1orf167, LY6G6E, TNFRSF9, TAAR4P, UGGT2, MTAP, GSDMA, SRD5A2, KCNG4, ZNF471, HYAL4, CPN2, DOCK11P1, PNLIPRP1, IFT22, GP2, CTD-3092A11.3, CACNA1A, NALCN, CYP46A1, SLC5A4,
RPAP2, OPRD1, KCNH6, FLRT2, RP11-286N22.8, TMEM192, H2BC26, IRAK1BP1, ANKS1B, SLC44A5, RP11-111M22.2, PDE4C, BMPR1A, TCTN1, SAG, RAD51D, CYP3A5, ENSAP1, CRPPA, SLC27A5, MAST1, CACNG2, RP11-768G7.1, ZNF480, GINS3,
ABCA9, RP11-252A24.2, ZNF714, GRAMD4P2, STAP2, PKD1L2, AC156455.2, FBXO48, ZCCHC9, C12orf60, APCDD1, WDR97, SACK1G, CHN1, ZFAT, KCNMB1, RERG, MED18, CACNG8, BMP15, ADAMTS4, CASP16P, ZNF519, GRIK2, PRKD3,
BBS5, CCDC30, EML1, SHANK1, RBM47, LRRC57, TTC1, MTHFD2L, FMN1, SOX13, CDKL5, STK3, YIPF4, ARL10, KIAA1328, ELOC, TFPI, ENDOV, C4orf36, CTH, PAQR8, GRIA3, LARGE1, CES5A, TMEM106B,
RAD9B, C18orf32, PLA2G4C, SERPINA10, ADGRG2, CCL15, RP11-454F8.2, KCNB1, RPP14, SRARP, MDS2, LTO1, RP1L1, DYNAP, RAB11FIP4, KIFC3, TMEM266, SCD5, CAMK1, CNTNAP3, ARPIN, HSD17B1, NKAP, IZUMO2, CDC20B,
CYP3A43, ZNF774, BCL7C, CCDC198, ASB3, COLEC12, KIAA2012, PPP5D1P, NUBPL, KNG1, DACT3, GSTO2, DSG3, TRHDE, RIMS2, ANKRD36BP2, SLC35E3, TSLIG3C, AC000367.1, CHAF1B, ADGRF1, MRPS5, CFAP299, P2RX5-TAX1BP3, SSTR2,
ANKRD20A8P, GEMIN6, CCDC125, RP11-200A13.1, CALHM5, C15orf40, ZNF385D, SKINT1L, MYO15A, ZNF385C, NPAS3, PDE11A, LINC03042, POMT2, RP11-670N15.2, RP11-173M1.3, SPIRE2, MPLKIP, NR1I3, SMAGP, DAZAP2P1, RNF103-CHMP3, HMCN2, GCNT3, RDH16,
FOXP1, ZNF382, GHR, RP11-570L14.1, RP11-217O12.1, CTPS2, ANKRD20A3P, GRM6, SIRAL2, AC004953.1, IHO1, AGMAT, CSPG4P12, GTF2IRD1, KIR3DX1, LGALS4, FITM2, PACRG, PRDM5, SYT13, WTIP, TSR1, NWD1, PIF1, DAPK2

Transcription factor: HOXB7 (homeobox B7)
